# negative regulation of sexual sporulation resulting in formation of a cellular spore

Organism: Aspergillus nidulans FGSC A4
Source: Gene Ontology annotations
Aspect: biological process
Evidence codes: IMP mutant phenotype

Any process that stops, prevents, or reduces the frequency, rate or extent of the formation of cellular spores derived from the products of meiosis.

Genes annotated directly (8):
- ANIA_08262 (protein gprH): acts upstream of or within, IMP PMID:26179439
- ANIA_06749 (protein llmF): acts upstream of or within, IMP PMID:23341778
- ANIA_01359 (protein axl2): acts upstream of or within, IMP PMID:22651396
- ppoA: acts upstream of or within, IMP PMID:15590815
- gprD (protein gprD): acts upstream of or within, IMP PMID:14982628
- ANIA_06578 (protein osaA): acts upstream of or within, IMP PMID:26359867
- fhpA (flavohemoprotein): acts upstream of or within, IMP PMID:21642398
- imeB (protein imeB): involved in, IMP PMID:19210625

Identifier: GO:0043942
Parent terms: is a negative regulation of sporulation resulting in formation of a cellular spore; is a regulation of sexual sporulation resulting in formation of a cellular spore; is a negative regulation of meiotic cell cycle
Regulates: negatively regulates sexual sporulation resulting in formation of a cellular spore
